# PMC8238961-41467 2021 23899 MOESM5 ESM.xlsx-TG MODEL3 AA-UCSC RefGene Name TEAD1

Organism: Homo sapiens
Source: Enrichr library Rummagene transcription factors
Set type: gene sets mined from supplementary tables of open-access papers
Resource: https://rummagene.com/

Genes (21):
ABCA1, AKAP1, B2M, CHRNG, CHST11, CUEDC1, DEDD2, DHCR24, EDEM1, JARID2, MYLIP, PFKFB3, PHGDH, RNF145, ROPN1L, SH2B2, SKI, SLC43A1, SLC7A11, TXNIP, VPS25

Study: PMC8238961
